Organism: Homo sapiens
Source: ChEA3 tissue library, all tissues
Content: genes co-expressed with the factor in samples of this tissue

Co-expressed genes (300):
TNIP1, TRAF1, EHD1, TNFRSF1B, NFKB2, MYO1G, ICAM1, LGALS9, PIM1, FERMT3, BCL3, RELB, UNC13D, RHOG, SLAMF7, MAN2B1, STAT5B, LILRB2, PIM3, IRF5, RNF19B, DHX58, MYO9B, CD40, NINJ1,
AMPD3, NFKBIE, TNFRSF14, SLC43A3, PIK3R5, LAPTM5, SLAMF1, LCP2, GRAMD1A, IL1RN, SBNO2, TNFAIP2, ELF4, ZC3H12A, NRROS, TICAM1, VAV1, TAP1, CREG1, SOCS1, ADORA2A, NFKB1, RIN3, GNA15, SOCS3,
GPR132, SIGLEC1, SLC15A3, IL27, ARHGAP4, ARID5A, IL10RA, PILRA, CYBA, SPN, TGFB1, OGFR, CTSZ, TYMP, CD274, MPP1, KCNN4, MAPKAPK2, DPP7, PML, GBP2, CD4, PTPN1, HCK, MSC,
LYN, BTK, OSCAR, ARHGEF2, NCKAP1L, MMP19, STK40, CYTH1, LILRB4, BATF, TNF, CISH, STXBP2, TRIM25, NIPAL4, STX11, ADGRE2, CCR5, FMNL1, SMAP2, PFKFB3, RASSF5, SQOR, CCRL2, SPHK1,
SAMSN1, HCLS1, IL10, PTPN6, GRN, PPP1R18, TNFAIP8, FCGRT, PARP12, RUNX3, TBXAS1, PARP10, HLA-A, SIPA1, MGAT1, GRK2, CEBPB, AIF1, TNFSF9, DOCK2, SPI1, CBFA2T3, GMIP, SLC2A6, TMC6,
THEMIS2, LITAF, LCP1, TCIRG1, TYK2, UNC93B1, TALDO1, GPR84, MX2, EML3, CD68, GPSM3, DUSP2, EMILIN2, CHST11, ARAP1, PLEKHO1, CMPK2, ACOD1, PRKCD, IRF7, FPGS, HELZ2, PSTPIP2, PHF19,
PTK2B, LILRB1, VASP, CYTH4, EFHD2, PLAUR, WAS, PNRC1, MOB3C, FFAR3, PARVG, ELL, EHBP1L1, OASL, ARHGAP45, IFI35, HLA-E, LILRB3, RPS6KA1, AP5B1, RAC2, CSK, LSP1, TYROBP, FBRS,
DOK3, FTL, FOLR2, ADPRH, C1QA, TOM1, CORO7, DNM2, PLCB2, ACSL1, MED15, RAB7B, SIGLEC9, ISG20, IKZF1, IL15RA, CMTR1, TRPV2, IRF1, APOBR, ARHGAP30, NFE2, UBA7, HLA-DRB1, STAT6,
TMC8, CCND3, HLA-B, NCF4, ADCY7, PPP6R1, INSIG1, SH3BP1, MAP2K3, STAB1, PLEKHO2, DOT1L, WIPF1, RILP, PLEK, RASAL3, ADAM8, IFIH1, AOAH, SLC43A2, PLEKHM2, NCF2, NEURL3, CCL3L3, NOP53,
NOD2, SOD2, ITGAX, ARHGEF1, PSAP, DENND4B, ARRB2, LILRB5, RNASE1, CD53, BCL2A1, CLCN7, KCNAB2, UBALD2, GADD45B, INPP5D, EPOP, ABCA7, FNBP1, TLR2, SUN2, PIK3AP1, TNIP3, OAS2, NLRC5,
MSN, TSPAN33, ISG15, LRCH4, TRIM21, EMP3, TRIP10, SLC8B1, JAK3, KLF13, PIK3CD, NADK, TFEC, CSF2RB, ATP2A3, SHFL, EPSTI1, CORO1A, METRNL, ARHGAP25, LYL1, NBEAL2, RAPGEF1, ABCC1, NCF1,
XAB2, NCF1C, FAM78A, ABCD1, GNAI2, SLC25A28, IFI30, CD80, NUCB1, DOK1, RIPK1, ANXA11, ADAMTSL4, CSRNP1, ADGRE5, APBB1IP, RELT, RFTN1, SIRPA, CRTC2, ARPC1B, FURIN, TLR8, C1QC, AP5Z1

Transcription factor: STAT5A (signal transducer and activator of transcription 5A)
